mmu00330 Arginine and proline metabolism
Mus musculus, miEAA, miRWalk Pathways mature

microRNAs (26):
mmu-miR-122-5p mmu-miR-127-5p mmu-miR-146a-5p mmu-miR-149-5p mmu-miR-15a-5p mmu-miR-181a-5p mmu-miR-19b-3p mmu-miR-22-3p mmu-miR-27a-3p mmu-miR-29b-1-5p mmu-miR-301b-3p mmu-miR-30e-5p mmu-miR-324-3p mmu-miR-340-5p mmu-miR-34b-5p mmu-miR-362-5p mmu-miR-378a-3p mmu-miR-382-3p mmu-miR-411-3p mmu-miR-470-5p mmu-miR-501-3p mmu-miR-669b-5p mmu-miR-676-3p mmu-miR-758-3p mmu-miR-7b-5p
mmu-miR-9-5p
